# Nr1h2 (nuclear receptor subfamily 1, group H, member 2)

Organism: Mus musculus
Source: RegNetwork

Targets (2):
- Rxrg (retinoid X receptor gamma)
- Sirt1 (sirtuin 1)
